Organism: Drosophila melanogaster
Source: FlyEnrichr library GO Biological Process 2018
Set type: genes annotated to a Gene Ontology biological process

Genes (15):
- Cyp6t3 (Cytochrome P450 6t3)
- woc (without children)
- usp (ultraspiracle)
- spok (spookier)
- sro (shroud)
- scu (scully)
- Eo (Ecdysone oxidase)
- sad (shadow)
- phtm (phantom)
- Marf (Mitochondrial assembly regulatory factor)
- spo (spook)
- ecd (ecdysoneless)
- dib (disembodied)
- mld (molting defective)
- foxo (forkhead box, sub-group O)

Set: ecdysone metabolic process (GO:0008205)
